Organism: Homo sapiens
Source: Harmonizome dataset DisGeNET Gene-Disease Associations
Set type: disease
Association: gene-disease associations curated from genetic association studies
Measurement: genetic association by data aggregation from genome-wide association and other genetic association studies

Genes (18):
POLR1C, DBH, LRP2, CAMP, MCF2L, DRD2, NKX2-1, CACNA1B, GCH1, PRRT2, SLITRK1, ATP1A3, TOR1A, SGCZ, KCTD17, ADCY5, RELN, SGCE

Gene set: Myoclonic Dystonia
Link: https://www.disgenet.org/browser/0/1/0/C1834570
